Gene set: Internode
Species: Homo sapiens
Database: Enrichr library Jensen TISSUES
Set type: genes or proteins expressed in a tissue or cell type
Resource: http://tissues.jensenlab.org/

Genes (23):
AZIN2, CAD, CADM3, CADM4, CNTNAP1, DOCK6, EIF1, ENY2, ETFA, GLDN, LRBA, LRTOMT, MAG, MBP, MPDU1, MPZ, NAA15, NFASC, PMP22, POLE, SLC13A4, SLC35C1, TRIT1
